Organism: Homo sapiens
Source: Enrichr library Jensen TISSUES
Set type: genes or proteins expressed in a tissue or cell type
Resource: http://tissues.jensenlab.org/

Genes (27):
SHPK, KCNN3, SLC18A3, KLK3, TRPV4, KIT, BHLHE22, PPIG, P2RX2, NEXN, GJA1, TAC1, CD38, ADRB3, PDE5A, TACR2, NPY, UCHL1, KANTR, NGF, NPS, P2RX1, SMTN, GJC1, TRPV1,
HTR7, TRPA1

Gene set: Bladder_wall
